Hoxa13 (homeobox A13) (part 3 of 4)
Mus musculus, UniBind robust binding sites

Method: ChIP-seq peaks with a well-placed motif match, within 1000 bases of a transcription start site; from most of the collection's experiments

Genes with a site, most supported first, continued:
ENSMUSG00000113389 ENSMUSG00000113290 Gm48444 Gm48497 ENSMUSG00000094754 Mplkip Sugct Gm48621 ENSMUSG00000113688 Vdac3-ps1 Gm47658 Gm47660 ENSMUSG00000050243 Gm47721 Or2ad1 Zscan12 Mir6942 H3c10 ENSMUSG00000105014 H4c12 ENSMUSG00000085331 H2bc22 H2ac22 ENSMUSG00000106281 Gm11278
ENSMUSG00000105839 H2bc11 H2ac11 ENSMUSG00000083873 ENSMUSG00000076237 Gm11285 Vmn1r-ps99 Vmn1r-ps102 ENSMUSG00000083940 Vmn1r201 Vmn1r202 Vmn1r204 Vmn1r213 C230035I16Rik ENSMUSG00000104750 H3c8 ENSMUSG00000105109 H3c7 H2bc9 H3c6 H2bc6 ENSMUSG00000080741 ENSMUSG00000088030 H3c3 H2bc3
H2ac5-ps ENSMUSG00000106595 H2ac4 H3c2 ENSMUSG00000106203 H1f1 H3c1 Trim38 Gm23340 Cmah ENSMUSG00000084788 Ripor2 Gm22358 Mrs2 Nrsn1 Gm11351 Prl3d3 Prl3b1 ENSMUSG00000086698 Gm11358 Prl2c1 Gm47019 ENSMUSG00000082730 Dusp22 Gm23351
ENSMUSG00000087220 ENSMUSG00000086144 ENSMUSG00000113935 Gmds ENSMUSG00000113965 Gm48073 ENSMUSG00000098788 Serpinb9 Serpinb6d Nqo2 ENSMUSG00000113883 Gm47127 Fam50b 1700011B04Rik Gm22126 Gm48766 Ly86 ENSMUSG00000098481 Gm47978 ENSMUSG00000114525 Bmp6 Gm6200 Gm47509 Gm47530 Gm47348
Gm47349 Gm3509 Gm47039 Gm47041 Gm47061 Gm26688 Gm47067 Nedd9 Gm48570 Gm10790 ENSMUSG00000100071 Hivep1 Sirt5 Gm26064 Cd83 Gm33195 Gm23117 Gm34084 Gm34991 Gm36346 Mirlet7a-1 ENSMUSG00000093232 Mirlet7f-1 Gm37238 ENSMUSG00000113037
Ecm2 Omd Gm47977 ENSMUSG00000113254 LOC139441153 Gadd45g Msx2 ENSMUSG00000113329 Gm48615 5330429C05Rik F12 Mir6944 Fbxl21 Trpc7 Hnrnpk Rmi1 Slc28a3 Gm34245 Gm34354 Gm49354 Tut7 ENSMUSG00000114354 Gas1 Gm5084 ENSMUSG00000114460
Gm35333 Gm48691 Gm5141 Gm48812 Gm47586 Gm47602 Gm47588 Ptch1 ENSMUSG00000114162 Gm47249 Gm47258 Gm47263 Gm48221 ENSMUSG00000114550 Ptdss1 Mterf3 Zfp708 Zfp874a Gm38307 Zfp748 9430065F17Rik BC048507 Gm7979 Gm48817 ENSMUSG00000113573
Gm47706 Nkd2 Sdha Ccdc127 Zfp72 ENSMUSG00000113015 ENSMUSG00000081816 Rhobtb3 Gm23319 Gm21959 3110006O06Rik Nr2f1 ENSMUSG00000114557 Gm25383 Gm46388 9330111N05Rik Gm4211 Cetn3 ENSMUSG00000114372 ENSMUSG00000050334 Gm8447 Gm49223 Gm47636 Cox7c Snord138
Gm18265 ENSMUSG00000098011 Gm47651 ENSMUSG00000057685 Gm5667 Hapln1 Tmem167 Xrcc4 Gm24507 ENSMUSG00000106360 Atp6ap1l ENSMUSG00000099004 Serinc5 AW495222 Gm24737 Gm15907 Gm46389 Tbca F2r Poc5 Gm48133 Gm48575 Gcnt4 Fam169a 5330416C01Rik
ENSMUSG00000114348 Ankra2 Utp15 Gm21976 Foxd1 ENSMUSG00000097828 Gm47158 Cartpt Bdp1 ENSMUSG00000051723 Gm36994 Gm19108 ENSMUSG00000114846 Gm30551 Gm47851 Adamts6 Gm48214 Lrrc70 Kif2a Depdc1b ENSMUSG00000114320 Gm15290 Gm49496 Gm15324 Mir449c
Cdc20b Cspg4b Gm34586 Arl15 A430090L17Rik Pelo Gm10734 Gm6035 Isl1 Gm47912 Gm47914 Gm18945 4833420G17Rik Gm48342 Nim1k ENSMUSG00000114369 Tcstv4 Fam107a Gm48438 Gm48439 Gm48442 Fhitos ENSMUSG00000089785 Cep15 Gm48266
Cadps Slc4a7 Gm18142 Gm47743 Gm47798 ENSMUSG00000084722 ENSMUSG00000083606 ENSMUSG00000090660 Gm48339 Sec24c Zswim8 Ndst2 Adk ENSMUSG00000088456 C130012C08Rik ENSMUSG00000114205 Gm46443 Dlg5 Gm53003 ENSMUSG00000114288 Gm27185 Dnah12 ENSMUSG00000114349 Arhgef3 ENSMUSG00000114482
Wnt5a ENSMUSG00000097002 Gm35217 Gm35281 ENSMUSG00000077212 Gm49252 ENSMUSG00000046005 Ncoa4 Ogdhl Ercc6 Drgx Gm30556 Gm18884 Shld2 A930038B10Rik Gpr15lg Gm18834 ENSMUSG00000093383 ENSMUSG00000088714 Sftpd Gm6401 Gm6536 Gm17155 Gm16976 Ptger2
Gm49181 Txndc16 Gpr137c Ero1a ENSMUSG00000088769 Gm49124 ENSMUSG00000086124 ENSMUSG00000082475 ENSMUSG00000083169 Gm48911 Cgrrf1 ENSMUSG00000061510 Gch1 Wdhd1 Socs4 Dlgap5 ENSMUSG00000021846 Tmem260 Gm49096 Otx2 Otx2os1 Gm49152 ENSMUSG00000115398 Ap5m1 Rpl19-ps3
Gm36146 Or11j4 Or11g1 Or11g25 Or11h4 Osgep Apex1 Mettl17 Ndrg2 Gm22354 Gm8586 Hnrnpc Gm4742 Or10g3 Or4e1 Trav4-1 Trav6-2 Trav7d-3 Trav12-1 Trav17 Trav20 Trav23 Traj53 Traj55 Traj54
Traj40 Traj33 Traj32 Traj15 Traj14 Abhd4 Or6e1 Gm43304 ENSMUSG00000040840 ENSMUSG00000086420 Bcl2l2 Gm20521 Gm8894 Dcaf11 ENSMUSG00000053588 Psme1 Sdr39u1 Cma2 Mcpt9 ENSMUSG00000114820 Mphosph8 Btf3-ps18 Gm16973 Ift88 Eef1akmt1
1700039M10Rik Sap18 Mir3077 Gm22738 Micu2 ENSMUSG00000097303 Gm9012 Fgf9 Gm17109 Shisa2 Gm47694 Spata13 Spryd7 Trim13 Gm27010 Gm26916 Mir16-1 Mir15a ENSMUSG00000115531 ENSMUSG00000089531 Ints6 Gm18146 Defb48 Gata4 Mtmr9
Mir598 Msra Kif13b Nuggc Ephx2 Dpysl2 Gm5464 ENSMUSG00000114697 Gm20667 Gm46476 Stc1 ENSMUSG00000114833 ENSMUSG00000114316 Npm2 Cysltr2 Rcbtb2 Lpar6 Itm2b Lcp1 ENSMUSG00000089733 Gm18147 Snora31 Kctd4 Tsc22d1 Gm48968
Gm4291 Enox1 ENSMUSG00000084431 Dnajc15 Gm26251 Gm49016 Kbtbd7 Mir759 Gm9578 Gm49046 ENSMUSG00000115175 9630013A20Rik Diaph3 Gm33121 Gm9275 Gm10110 Gm23225 Gm24127 Pcdh9 Gm48983 Gm18074 ENSMUSG00000115052 Gm16331 Gm26006 Gm46477
Gm49017 ENSMUSG00000096444 ENSMUSG00000115242 Klf5 Gm25130 Gm37093 Klf12 ENSMUSG00000115821 Gm49237 Gm49239 Prr30 Gm5854 Acod1 Mycbp2 Slain1os Gm48937 Gm16259 ENSMUSG00000115548 ENSMUSG00000092664 Gm48970 Gm24229 Gm25901 ENSMUSG00000115606 Slitrk5 Gm53008
Gm53007 Gm49000 Gm19223 Gm5209 ENSMUSG00000088802 4930505G20Rik Gm38045 Gpc6 Gm48997 ENSMUSG00000115146 ENSMUSG00000075465 Btf3-ps4 1700024B18Rik ENSMUSG00000108568 Gm49069 Gm4823 Rpl37 ENSMUSG00000077737 Prkaa1 Ttc33 ENSMUSG00000087532 ENSMUSG00000094402 Gm16311 ENSMUSG00000115132 Rictor
Nadk2 Lmbrd2 Skp2 Brix1 Rad1 ENSMUSG00000088803 Golph3 1810049J17Rik Gm49119 ENSMUSG00000115266 ENSMUSG00000115633 ENSMUSG00000096339 Gm49139 ENSMUSG00000084873 Gm49161 ENSMUSG00000115631 ENSMUSG00000091194 Gm22810 ENSMUSG00000097452 Myo10 Fbxl7 ENSMUSG00000115543 Trio Gm49233 Gm23033
Ropn1l Gm49208 Gm49214 Gm49216 ENSMUSG00000107924 4930592A05Rik 9430069I07Rik Gm24523 Rida Pop1 Gm22208 Gm49195 4930413F20Rik BC048602 Mir599 Mir8097 Zfp706 Gm26766 Grhl2 Gm28221 ENSMUSG00000084316 Gm15941 Gm49397 Gm3362 Gm49313
Gm49105 Rims2 Dpys Gm49525 Gm49526 Gm49524 ENSMUSG00000097232 Angpt1 ENSMUSG00000097805 Trhr Ebag9 Sybu ENSMUSG00000060530 Gm26063 Gm49079 ENSMUSG00000115775 Gm49186 ENSMUSG00000115339 Eif3h ENSMUSG00000115477 Taf2 Deptor Mtbp ENSMUSG00000115200 ENSMUSG00000115150
Gm49213 Slc22a22 Derl1 Ndufb9 Tatdn1 Washc5 Nsmce2 Gm36677 Gm25875 Gm48946 ENSMUSG00000097493 ENSMUSG00000116498 ENSMUSG00000115862 ENSMUSG00000095939 Gm20740 ENSMUSG00000115676 Asap1 Gm20405 ENSMUSG00000092454 Ndrg1 ENSMUSG00000091412 Gm49414 ENSMUSG00000096689 Gm24232 Ago2
Ptk2 Lynx1 Ly6e Plec Mir3079 Smpd5 Hgh1 Gm49550 Apol9a Txn2 Foxred2 Gm36738 Cyth4 ENSMUSG00000084864 Pdxp Pla2g6 ENSMUSG00000093223 Gtpbp1 Tab1 Atf4 Sgsm3 Gm49537 8430426J06Rik Slc25a17 Snu13
Cenpm Gm46525 Gm46524 Cyp2d39-ps Tcf20 Serhl Mcat ENSMUSG00000116041 Gm49513 ENSMUSG00000078289 Gm19277 Fbln1 ENSMUSG00000115880 B230214G05Rik Miox Abcd2 Redic1 ENSMUSG00000086160 Muc19 Pdzrn4 Gm26371 Prickle1 ENSMUSG00000116058 Gm17546 Slc38a1
Slc38a4 Pced1b Amigo2 Endou Slc48a1 Hdac7 Or8s10 Gm6979 Prkag1 Gm21917 Larp4 Atf1 Dazap2 ENSMUSG00000097093 Smagp Cela1 Krt87 Krt83 Gm53017 ENSMUSG00000116132 Sp1 Map3k12 Tarbp2 Gm4544 Atp5mc2
Mir688 Cmarr Cbx5 Gm49482 Gm52946 ENSMUSG00000005983 Ift38 ENSMUSG00000103481 Coro7 Usp7 Gm30567 Atf7ip2 Dexi Clec16a Socs1 Gm11172 Rmi2 Mir193b A930007A09Rik Gm23116 Gm49530 ENSMUSG00000080704 Yars2 Gm49521 Sdf2l1
Gm24927 Crkl Thap7 Gm49785 Smpd4 Slc25a1 Dgcr8 Arvcf Cdc45 Ufd1 Or2aj5 B3gnt5 A930003A15Rik ENSMUSG00000099233 Gm49598 Klhl24 Parl Cyp2ab1 Ece2 Fam131a Ephb3 ENSMUSG00000068487 Tra2b Etv5 Masp1
Gm45338 Gm49515 Bcl6 Gm37419 Gm49518 Lpp A230028O05Rik Trp63 Ostn Ccdc50 Gm10823 Gm8253 Opa1 Gm26569 Gm49645 Lsg1 ENSMUSG00000116581 ENSMUSG00000087605 ENSMUSG00000116946 Ppp1r2 Apod ENSMUSG00000116793 Gm15729 Rubcn Gm15829
Umps E130310I04Rik Hacd2 ENSMUSG00000116840 Gm26838 ENSMUSG00000116728 Cstdc6 Cstdc5 Gm15845 Stfa2 Gm25903 Stfa3 ENSMUSG00000116821 Iqcb1 Eaf2 4930565N06Rik Gm49605 Pla1a Arhgap31 Gm15575 Gm36939 ENSMUSG00000098665 Gm49739 4932412D23Rik Gm15712
Gm37946 ENSMUSG00000082570 Qtrt2 Naa50 Atp6v1a Boc Gtpbp8 ENSMUSG00000116827 Gm5406 Gm16011 Cd200l1 ENSMUSG00000095243 ENSMUSG00000118485 Nectin3 ENSMUSG00000064932 Cd47 Mir6363 1700116B05Rik ENSMUSG00000081453 Gm29686 Gm25723 Gm22459 Gm25853 ENSMUSG00000094020 Nfkbiz
ENSMUSG00000116919 ENSMUSG00000102101 ENSMUSG00000076360 Senp7 ENSMUSG00000097876 Filip1l ENSMUSG00000116788 ENSMUSG00000095926 Or5k14 Or5k16 ENSMUSG00000108451 Or5h18 Or5h19 Or5h20-ps1 Or5h23 Or5ac15 ENSMUSG00000109020 Or5ac19 Or5ac20 Or5ac21 ENSMUSG00000098819 Gm25986 Gm33912 Gm22769 Epha3
Cadm2 ENSMUSG00000088288 Gm49665 Gm18550 Gm49667 Gm49670 Robo1 Gm26307 Gm49677 Rbm11 Hspa13 Gm21816 ENSMUSG00000102205 Gm38071 Mir99a ENSMUSG00000102267 Gm49590 Gm25038 Gm15692 Gm49560 ENSMUSG00000095070 Gm2349 Mir155hg Gm10791 Adamts1
Gm38477 Hemk2 Gm25896 Rwdd2b Usp16 Grik1 4930553J12Rik Krtap19-5 ENSMUSG00000048643 Krtap6-5 Krtap20-20 ENSMUSG00000068067 Gm34396 Tiam1 ENSMUSG00000116553 Gm49715 ENSMUSG00000116607 Gm15965 ENSMUSG00000081176 Gm7860 ENSMUSG00000085337 Itsn1 Cryzl1 Gm15976 ENSMUSG00000099268
Smim11 Rcan1 Gm49722 Runx1 Setd4 Dop1b Morc3 Hlcs Gm31641 ENSMUSG00000085329 1600002D24Rik Hmgn1 Lca5l Sh3bgr Cldn20 Gm26622 Ezr ENSMUSG00000116644 ENSMUSG00000099735 Ccr6 Mpc1 T2 ENSMUSG00000117290 Prkn Gm37332
Airn Gm49936 Pdcd2 Gm7177 Chd1 Rgmb ENSMUSG00000043801 Gm5232 Has1 Gm5966 Gm49963 Vmn2r96 Vmn2r-ps120 Vmn2r-ps123 Vmn2r-ps127 Gm7217 Vmn1r228 Vmn1r231 Ppp2r1a Gm49761 ENSMUSG00000093429 Vmn1r235 ENSMUSG00000116768 Zfp983 Zfp760
ENSMUSG00000117056 Zfp994 Zfp40 Vmn2r116 6330415G19Rik Gm49092 Zscan10 Bicdl2 9530082P21Rik Elob Sbp ENSMUSG00000098964 Amdhd2 Eci1 E4f1 Pkd1 Rnf151 Snora78 Cacna1h Jmjd8 Fam234a Dusp1 Ergic1 Bnip1 Gm50316
ENSMUSG00000002250 Brpf3 Kctd20 ENSMUSG00000117080 Gm16195 Cdkn1a Gm26885 Pim1 Rnf8 ENSMUSG00000098374 ENSMUSG00000117376 Cmtr1 Zfand3 Gm50019 Tuba-rs1 ENSMUSG00000089222 Gm50245 ENSMUSG00000117818 Pknox1 Gm17572 Pglyrp2 Cyp4f17 Gm17948 Zfp811 Gm26693
Gm50050 Zfp763 Or10h28 Adamts10 Rab11b ENSMUSG00000090952 Zbtb22 Tapbp Gm19412 Pbx2 Neu1 Bag6 Tubb5 Mdc1 Ppp1r10 Prr3 Trim39 2410137M14Rik Or2h1 Or2h1b Gm20429 Or12d17 Or5v1 Or14j3 Or10al6
Or2b4 ENSMUSG00000092458 Esp34 Gm49820 Gm49828 Esp18 Esp15 ENSMUSG00000106106 Esp4 Esp3 Rhag Adgrf5 Gm49872 ENSMUSG00000089849 ENSMUSG00000073394 Supt3 4930564C03Rik Aars2 F630040K05Rik Gtpbp2 Mir693 ENSMUSG00000095740 Tjap1 Srf Tbcc
Trerf1 Taf8 Tfeb Mdfi Trem1 Oard1 Satb1 Gm19585 Gm49912 Gm9210 Rab5a Gm49915 Ckb-ps2 Adgre4 ENSMUSG00000117045 Fsd1 Chaf1a Ubxn6 Plin3 Uhrf1 Alkbh7 Tnfsf9 Gm11110 Cntnap5c ENSMUSG00000117281
Pdzph1 Gm29051 Gm4512 Gm33890 Gm18070 Obox6-ps1 Gm6174 Gm25800 Fbxl17 ENSMUSG00000117256 Fer ENSMUSG00000080455 4930583I09Rik Tmem232 ENSMUSG00000092908 Txndc2 ENSMUSG00000094158 Mtcl1 Gm49939 Gm49943 Gm49942 Ptprm Arhgap28 L3mbtl4 Gm38593
ENSMUSG00000073374 Gm36594 Dlgap1 ENSMUSG00000097282 Gm20703 Gm49902 Gm49904 Gm49909 Gm49910 Gm37639 Spdya Spdyaos Wdr43 ENSMUSG00000117637 Gm49878 Xdh Gm49882 Dpy30 Yipf4 Gm50028 Gm18366 Gm17538 Fez2 ENSMUSG00000087959 Strn
Prkd3 Gm49869 Cdc42ep3 Gm6552 ENSMUSG00000117415 Cdkl4 Gm22386 ENSMUSG00000094390 Rpl21-ps7 ENSMUSG00000117611 Thada Ppm1b 1110020A21Rik Srbd1 Gm54542 ENSMUSG00000092706 ENSMUSG00000093716 ENSMUSG00000043346 Gm19145 Gm9665 Gm50002 Gm50003 Gm50009 Gm1976 Gm23102
Gm7400 Zfp438 Gm50064 ENSMUSG00000103138 Arhgap12 ENSMUSG00000117652 Mpp7 Wac ENSMUSG00000117505 ENSMUSG00000117385 ENSMUSG00000117484 Gm7523 Gm7532 ENSMUSG00000117349 Colec12 Rock1 ENSMUSG00000105513 Cables1 ENSMUSG00000097440 ENSMUSG00000099663 Gm49970 Gm5687 Hrh4 Zfp521 8430422H06Rik
Kctd1 Chst9 Gm15485 Gm15328 Gm50082 Gm10269 Nol4 Dtna Rpl19-ps7 Zfp397 Zscan30 Galnt1 Mir187 ENSMUSG00000095437 Gm18089 ENSMUSG00000117467 Gm6643 ENSMUSG00000117473 Slc25a46 ENSMUSG00000092124 Iws1 Nrep Gm10549 Epb41l4aos Gm22788
Gm10548 Apc Pkd2l2 Fam13b ENSMUSG00000084467 Reep2 Hspa9 ENSMUSG00000118145 Gm50145 Paip2 Pfdn1 Gm50199 ENSMUSG00000085172 Tmco6 Hars1 Hars2 ENSMUSG00000065145 Pcdha3 Pcdha5 Gm37753 Pcdha6 ENSMUSG00000102836 Pcdha7 Pcdha11 Pcdhb10
Pcdhb13 Pcdhga3 Pcdhgb2 Pcdhga5 Ndfip1 Spry4 ENSMUSG00000118257 ENSMUSG00000118193 Fgf1 Gm41708 Gm50407 ENSMUSG00000088611 Gm18371 Prelid2 ENSMUSG00000034339 Tcerg1 Dpysl3 Gm54728 ENSMUSG00000110628 A930012L18Rik Gm50124 ENSMUSG00000118074 ENSMUSG00000098284 Gm4840 Gm49972
Sema6a Gm50086 Gm41720 Gm4146 ENSMUSG00000118097 Gm50231 Gm27026 Sncaip ENSMUSG00000118240 Gm19466 Zfp608 Gm4221 Gm24183 ENSMUSG00000118153 Marchf3 ENSMUSG00000118177 Gm50201 ENSMUSG00000089095 Minar2 Gm50235 Ndst1 Pdgfrb Csnk1a1 Gm9949 Gm50128
Apcdd1 Napg Piezo2 St8sia3 Gm24504 Nedd4l ENSMUSG00000114210 Gm50228 Gm50246 Zfp532 Oacyl Gm50118 Gm50119 Mir694 Gm50154 Gm50156 Gm24679 Gm50162 ENSMUSG00000118216 Rnmt Mims1 Mc2r ENSMUSG00000117889 Dynapl1 Gm45879
Poli Gm6995 ENSMUSG00000117984 Gm31908 Myo5b 2010010A06Rik Gm10532 Zbtb7c 2900057B20Rik Pstpip2 ENSMUSG00000087838 Gm18978 ENSMUSG00000118301 Gm50178 ENSMUSG00000098165 Gm7447 ENSMUSG00000118373 Hsbp1l1 Slc66a2 Gm50209 Nfatc1 ENSMUSG00000092973 Gm50297 Gm50298 ENSMUSG00000118057
Gm50355 4930445N18Rik Gm50437 ENSMUSG00000118060 ENSMUSG00000118156 Gm50416 Tshz1 Gm37216 Gm25005 Gm17266 Cyb5a Gm5824 Gm46615 Gm5234 ENSMUSG00000117969 Gm24987 Gm50400 Socs6 Gm50434 ENSMUSG00000117805 ENSMUSG00000093983 Gm23940 Ppp6r3 Gm50327 Acy3
Ndufv1 Aip Tbc1d10c Ppp1ca Gm50230 Rbm14 Gm21992 Zdhhc24 Sart1 ENSMUSG00000117959 Rela Malat1 Frmd8 Snx15 ENSMUSG00000084825 Gpr137 Bad Plcb3 Spindoc ENSMUSG00000099923 Lgals12 ENSMUSG00000076136 Slc3a2 Gm25855 Gm24452
Gm25894 ENSMUSG00000108414 Stx5a Tmem223 Bscl2 Uqcc3 ENSMUSG00000100141 Scgb2a2 Sdhaf2 Cpsf7 Tmem138 Cyb561a3 ENSMUSG00000118027 Tmem109 Prpf19 Ms4a1 Ms4a5 Gm28935 Mrpl16 Or10v1 Osbp Or4d11 Or4d10 Or4z4 Or5an1
Or5a21 Gm47243 Gm47242 Or5b95 Zfp91 Lpxn Gm44505 Or5b12b Or5b96 Or5b24 Or5b99 Or5b102 Or5b104 Or5b106 Or5b112 Or5b118 ENSMUSG00000108945 ENSMUSG00000094077 Gm24124 Or10q12 Or9i1b Gm26993 ENSMUSG00000057990 ENSMUSG00000117699 Gcnt1
ENSMUSG00000118270 Pcsk5 Gm50181 Nmrk1 ENSMUSG00000088601 Anxa1 Gm3443 Gm22506 Klf9 Ptar1 Gm50300 Gm50305 ENSMUSG00000096796 Tjp2 Gm16216 Foxd4 ENSMUSG00000084589 Gm50121 Gm35438 Rfx3 Glis3 D930032P07Rik Cdc37l1 Rcl1 Rln1
Gldc Dkk1 Asah2 Papss2 Rnls Lipo4 Gm8978 Lipo1 Gm50120 Ankrd22 Stambpl1 ENSMUSG00000098670 Ch25h Gm26902 Pank1 Gm25611 Pcgf5 ENSMUSG00000087579 Ppp1r3c ENSMUSG00000080544 Gm25268 Exoc6 Gm8717 Cyp2c29 Cyp2c39
Zfp518a Lcor Loxl4 Cnnm1 Gm47936 BC037704 Cutc Cox15 Mir5114 Sec31b Slf2 Lzts2 Ldb1 ENSMUSG00000093525 Arl3 Sfxn2 Wbp1l Borcs7 Nt5c2 Taf5 Neurl1a Sh3pxd2a Stn1 Slk Gm50358
Gsto1 ENSMUSG00000092966 Itprip Gm50430 Gm50442 Rpl13a-ps1 ENSMUSG00000089094 Gm50326 Gm50329 Gm50332 Mxi1 4833407H14Rik Gm50402 Adra2a Gm50188 Mir6715 Casp7 Dclre1a Nhlrc2 Ablim1 Emx2 ENSMUSG00000089598 Eif3a Olah Meig1
Gm13183 Fam107b ENSMUSG00000069188 ENSMUSG00000081005 Sec61a2 ENSMUSG00000085818 ENSMUSG00000087485 Celf2 Gm13217 1700061F12Rik Gm13219 Gm37866 Mir669l Mir669d Mir466f-2 Mir467e Mir466p ENSMUSG00000094327 ENSMUSG00000082871 Gm37255 Gm37356 Trdmt1 ENSMUSG00000070271 ENSMUSG00000104034 Cacnb2
Gm38257 Gm13368 Malrd1 Gm6587 Plxdc2 ENSMUSG00000086340 Mir7655 Dnajc1 Armc3 ENSMUSG00000056329 Otud1 Gm13346 Arhgap21 Gm13375 Pdss1 ENSMUSG00000069136 ENSMUSG00000084625 Hnmt ENSMUSG00000083116 Psd4 Gm13416 ENSMUSG00000088571 Gm13459 Nrarp ENSMUSG00000083043
Gm13432 F730016J06Rik Pierce1 Mrps2 Gm13402 Urm1 Crat Ptpa Tor1b Gm13426 Gm13441 Pomt1 ENSMUSG00000086216 Uck1 ENSMUSG00000085397 ENSMUSG00000084908 ENSMUSG00000083233 Gm35202 Dab2ip Gm13446 Mrrf ENSMUSG00000085141 Or1j10 Gm47783 Or1j17
Or1j1 Or1n1 Or1n1b Or1q1 Or1af1 Or5c1 Rc3h2 Rabgap1 Zbtb26 Zbtb6 Gm44291 ENSMUSG00000105046 Gm27197 ENSMUSG00000084124 Gm13473 Vmn2r-ps2 Gm13455 ENSMUSG00000082536 ENSMUSG00000098953 Kynu ENSMUSG00000088124 ENSMUSG00000100135 ENSMUSG00000098320 Gm13467 Gm13470
ENSMUSG00000092853 Mbd5 ENSMUSG00000088825 Mmadhc Gm13483 Gm13486 Rnd3 Gm28639 ENSMUSG00000089609 Arl6ip6 Prpf40a Gm23315 Gm22298 Gm14034 Gm24549 Gm14032 ENSMUSG00000082499 Gm13518 Galnt5 Cytip Acvr1 Upp2 Pkp4 ENSMUSG00000081157 Gm13574
Cd302 Ly75 Itgb6 Gm13579 ENSMUSG00000092660 Gm52953 Ttc21b Gm13629 Rpl35-ps1 ENSMUSG00000088994 Scn9a ENSMUSG00000087043 ENSMUSG00000087467 Mir7224 Gm37964 Stk39 Gm37159 Gm38377 Spc25 ENSMUSG00000083007 Phospho2 Cfap210 ENSMUSG00000081857 Klhl23 Gm13625
Myo3b ENSMUSG00000047965 ENSMUSG00000064263 Itga6 Gm13746 Gm13664 Sp9 Chrna1os Gm13668 ENSMUSG00000085387 Lnpk Hoxd11 Gm28309 Haglr Pjvk Gm13649 4930440I19Rik ENSMUSG00000084101 Gm14466 Gm22606 Neurod1 Itprid2 Ppp1r1c Pde1a ENSMUSG00000082494
Nup35 ENSMUSG00000084297 Fsip2 Gm13685 Slc43a1 Prg2 Ssrp1 P2rx3 4930443O20Rik Or5ak4 Or5ak25 Or5g29 Or5g24 Or5g9 Or9g19 Or9g20 ENSMUSG00000081057 Gm13720 Or5al6 Or8j3 Or8k22 Or8k23 Or8j3b Or8k24 Or8y2-ps1
Or8k42-ps1 ENSMUSG00000111678 Or8k38 Or5n1-ps1 Or8k39 Or8k40 Or5t18 Or5t9 Or8h6 Or8h8 Or5t17 Or5aq1 Or5as1 Or12e1 Or10ag53 Gm13731 Or10ag57 Or10ag2 Or10ag59 Or10ag60 Or5w11 Or8w1 Gm13742 Or5w1b Or5w12
Or5w14 Or8m1-ps1 Or5w8 Or5w19 Or5d16 Or5l13 Or5d38 Or5d43 ENSMUSG00000080713 ENSMUSG00000083855 Or5d46 Or4p19 Or4p20 Or4c31 Or4c100 Or4ac1-ps1 Or4p4 Or4s2b Or4p23 Or4a67 Or4c11c Or4c106 Or4c11 Or4c107 Or4c116
Or4c124 Or4a15 Or4a70 Or4a73 Or4a76 Or4a77 Or4a47 Or4c10b Or4c10 Or4c127 Or4b1b ENSMUSG00000082108 Ddb2 ENSMUSG00000081248 Lrp4 ENSMUSG00000081834 Ckap5 Creb3l1 ENSMUSG00000087018 Prdm11 Tspan18 Gm13818 Gm13889 Ttc17 ENSMUSG00000081757
Lrrc4c ENSMUSG00000091061 ENSMUSG00000082862 Gm10801 Gm29235 ENSMUSG00000076234 Gm13875 ENSMUSG00000076233 ENSMUSG00000082845 Hipk3 ENSMUSG00000082379 Platr14 Eif3m Pax6 Pax6os1 ENSMUSG00000083425 Gm29053 Gm13901 ENSMUSG00000077480 Gm13912 Gm13916 Gm13924 Gm13925 Slc5a12 Or4k36
Or4k40 Gm44713 Or4k45 Or4k47 Or4f7d-ps1 Or4f14 Or4f14b Or4f57 Or4f58 Or4f14d Or4f47 Or4f62 ENSMUSG00000096764 Fmn1 ENSMUSG00000105821 ENSMUSG00000096006 Meis2 ENSMUSG00000086462 Gm25514 ENSMUSG00000099470 ENSMUSG00000081842 Gm25189 Nusap1 Oip5 Rpap1
Snap23 Snord3b-ps2 Gm23858 Serf2 Gm14021 Ctdspl2 Terb2 Patl2 Mir147 Fgf7 Gabpb1 ENSMUSG00000098024 ENSMUSG00000089264 Bub1 Anapc1 Fbln7 Snrpb Dnaaf9 Gm14048 Rnf24 Gm25704 ENSMUSG00000098578 Bmp2 Tmx4 Platr3
Lamp5 ENSMUSG00000081310 Gm36967 Mkks Slx4ip Gm56450 Gm14062 Btbd3 Ism1 Gm14070 Tasp1 ENSMUSG00000065769 Otor Dstn ENSMUSG00000086384 Kat14 Pet117 Sec23b Gm11759 Gm14114 Xrn2 Gm14119 Gm14130 3300002I08Rik Gins1
Srxn1 6820408C15Rik Zcchc3 Gm27343 Cox4i2 Pdrg1 Bpifb3 Cdk5rap1 ENSMUSG00000084897 ENSMUSG00000083341 Nfs1 Romo1 Cnbd2 Scand1 Samhd1 1700060C20Rik Sack1d ENSMUSG00000083451 Gm11449 ENSMUSG00000087536 ENSMUSG00000088064 Gm11451 ENSMUSG00000082514 ENSMUSG00000053353 Serinc3
0610039K10Rik Gm11455 Semg1 Gm25512 Mmp9 Gm25569 Slc35h1 Zfp663 Eya2 Zmynd8 Ddx27 ENSMUSG00000087684 Pard6b Gm22704 Nfatc2 Atp9a Sall4 Tshz2 Mc3r ENSMUSG00000081700 ENSMUSG00000078902 ENSMUSG00000082765 Gm14403 Gm14325 Sycp2
Taf4 4921531C22Rik Lsm14b Mir3091 Tcfl5 Gid8 ENSMUSG00000074507 Dnajc5 Uckl1 Zfp512b Myt1 ENSMUSG00000096480 1700008P02Rik Gm8826 Gm37647 Gm15467 ENSMUSG00000088229 Gm16337 Gm6236 Fabp5 Fabp9 Gm37389 Gm8919 Gm37996 Gm8935
ENSMUSG00000102215 ENSMUSG00000084684 Ca2 Gm5150 ENSMUSG00000094598 ENSMUSG00000103351 ENSMUSG00000082896 Cyp7b1 Gm18426 ENSMUSG00000103441 Gm43671 Tbl1xr1 Gm38324 Gm37021 Gm37492 4930412E21Rik ENSMUSG00000088115 Gm38002 Gm37573 Pld1 Tnik Mir466q Mecom Gm37652 Lrrc31
Sec62 ENSMUSG00000097786 ENSMUSG00000102369 Kcnmb2 Gm37459 Gm23214 Gm42694 Gm29135 ENSMUSG00000098254 Mir6378 Gm43078 Gm43203 Zfp267 Exosc9 Gm5148 Gm42752 Gm25574 Gm43538 1700017G19Rik Intu Larp1b Jade1 ENSMUSG00000103843 Gm37533 ENSMUSG00000088535
Gm26081 Gm2229 ENSMUSG00000037910 Gm37684 ENSMUSG00000102679 ENSMUSG00000065381 Gm2345 Naa15 Gm38200 Gm38334 Maml3 Gm20402 Gm2447 Gm43804 Gm6204 Gm24851 Gm10985 Smad9 Rfxap Mab21l1 Tm4sf4 Wwtr1 ENSMUSG00000105389 Pfn2 Gm42511
4930593A02Rik Gm37715 Aadacl2fm2 Gm37579 Gm38208 Gm24382 ENSMUSG00000102298 Gm38326 ENSMUSG00000103502 Gm18382 Gm9701 Mme ENSMUSG00000088957 Vmn2r-ps3 Vmn2r2 Vmn2r3 Vmn2r128 Vmn2r-ps7 Vmn2r7 Gm25222 A330015K06Rik Ssr3 Gm37009 Tiparp 4931440P22Rik
Gm38233 Mir8120 Lxn Gm18717 Gm10292 Mir15b Mir16-2 Trim59 Gm22009 Gm6631 Gm8604 Gm37617 Gm37901 4930509J09Rik Gm8625 Gm20356 Lrrc77 Gm18428 Fstl5 Gm19231 ENSMUSG00000088481 Gm37576 Gm10291 Gm37973 Rxfp1
Gask1b ENSMUSG00000102191 Gm19066 Gm37892 ENSMUSG00000103419 Gm37300 ENSMUSG00000056023 Asic5 Map9 Npy2r ENSMUSG00000102514 ENSMUSG00000085625 Gm38241 Tmem154 Gatb ENSMUSG00000085527 ENSMUSG00000064840 Gm18403 Gm37855 Etv3 1700113A16Rik Cct3 Tsacc Glmp Tmem79
Bglap3 Arhgef2 Gm23054 Dap3 Cks1b Shc1 Hax1 Gm19710 Gatad2b Gm45354 Chtop S100a16 Gm24593 Sprr2b Lce1c Lce3b Gm38411 Rorc Tdrkh ENSMUSG00000097515 Gm42463 Riiad1 Cgn Psmd4 Tnfaip8l2
Cers2 ENSMUSG00000093424 Ensa Mcl1 Mrps21 C920021L13Rik Plekho1 Mtmr11 H2bc21 H2ac20 Gm15444 ENSMUSG00000106431 Gm42743 H3c13 Gm20628 H2bc18 Acp6 Gm42508 Gm9771 Reg4 Gm43189 ENSMUSG00000082185 Gm12427 Hao2 Gm12440
Gm24216 Mir6481 ENSMUSG00000085244 Man1a2 ENSMUSG00000087759 Gm42938 Gm18894 Vangl1 ENSMUSG00000089916 Gm42682 Nras Dennd2c Bcas2 Olfml3 Gm15471 Rsbn1 Phtf1os ENSMUSG00000088016 Gm43260 ENSMUSG00000022187 ENSMUSG00000106453 Gm43696 Gm43582 Gm42658 St7l
Capza1 Gm43709 Gm38244 Dram2 Cept1 Gm38253 Or11i1 Gm35507 Rbm15 Ahcyl1 Csf1 Gm12489 Gm23336 Taf13 Wdr47 Gpsm2 ENSMUSG00000106108 Gm13865 Gm42516 Gm4859 ENSMUSG00000105588 Gm38395 Col11a1 Gm18429 Extl2
Slc30a7 Gm26544 Gm26358 Gm43651 Gm9332 1700061I17Rik Gm42891 ENSMUSG00000092666 Gm37773 ENSMUSG00000102729 Gm4332 Ptbp2 Gm5710 Tlcd4 Gm42928 Gm42929 A730020M07Rik Gm43823 Gm42776 Gclm Mir760 Bcar3 Gm43569 Fabp2 Usp53
Prss12 ENSMUSG00000105784 Gm9372 Gm42825 Ndst4 Gm43327 Camk2d Gm43010 Ank2 Gm42974 Gm42973 Gm16238 Alpk1 ENSMUSG00000105527 Gm28543 Gm35986 Gm42697 Lrit3 Mcub Gm43210 Ostc Gm43522 Gm42881 Dkk2 Gimd1
Gm42876 ENSMUSG00000104787 Ppa2 Gm43254 Gm43558 Bdh2 Ube2d3 4930539J05Rik Gm43429 Bank1 Gm9408 Gm43402 ENSMUSG00000105327 ENSMUSG00000065906 ENSMUSG00000105325 Mir6380 Gm15460 ENSMUSG00000088932 Gm19708 Adh6a Adh5 Gm32693 Mir7j Gm43049 Gm32754
ENSMUSG00000118659 ENSMUSG00000089924 Bmpr1b Gbp2b Gm43613 ENSMUSG00000106210 Gm33758 Gm38006 ENSMUSG00000106367 Sh3glb1 ENSMUSG00000106089 Clca3a1 Clca4b Clca4a Clca1 Col24a1 Ccn1 ENSMUSG00000097183 Rpl36a-ps2 Syde2 Gm43334 Ssx2ip Ttll7 Gm38068 Adgrl2
